DNA ligase (ATP) activity
Bos taurus, Gene Ontology annotations

Catalysis of the reaction: ATP + deoxyribonucleotide(n) + deoxyribonucleotide(m) = AMP + diphosphate + deoxyribonucleotide(n+m).

Identifier: GO:0003910
Parent terms: is a DNA ligase activity
Aspect: molecular function
Evidence codes: IBA biological aspect of ancestor; IEA electronic annotation

Genes annotated directly (3):
- LIG1 (DNA ligase 1): enables, IEA; IBA
- LIG3 (DNA ligase 3): enables, IEA
- LIG4 (DNA ligase 4): enables, IEA; IBA
